Organism: Rattus norvegicus
Source: miEAA, miRWalk GO mature

microRNAs (1):
rno-miR-1-3p

microRNA set: GO0015867 atp transport
